Factor: RCOR1 (REST corepressor 1)
Organism: Homo sapiens
Source: GTRD 20.06 (part 1 of 5)
Method: at least one ChIP-seq meta-cluster of the factor in the promoter, -1000 to +100 bp from the transcription start site

Bound genes (13549):
SELENON, ATG12, PRXL2C, GOT1-DT, PPIL2, SNHG3, ADRA1B, KRTAP4-6, ZNF546, ENSG00000274864, GAN, DOCK7, RPS5P2, GCNT2, AGK-DT, FLVCR1-DT, FHL1P1, B4GAT1, DNAH14, LRRC73, WASHC2FP, AL356310.1, ENSG00000263045, MRPS18C, TMCO4,
OTUD1, CCM2, ENSG00000267452, AC010163.1, ENSG00000252284, HLTF, DZIP3, ENSG00000250767, GPR75-ASB3, KIAA1755, AC023794.6, ENSG00000243300, HDAC2, TBC1D15, SLC16A6, AP001266.2, AC011473.2, VPS35, UBE2F, FGFR1, EFNA1, SLC2A14, PRRT3-AS1, MAGI1, MAPK10,
SLC20A2, PRKCA, CHRNA3, AC025048.1, ENSG00000283108, NUSAP1, NFIA, GNA12, TOLLIP, DNER, AP001496.1, ENSG00000258777, TRAJ2, AREL1, ENSG00000202360, VAMP4, SERPINI1, BTNL12P, AC004054.1, ARRDC2, ENSG00000227492, MIR4757, ACOT13, H2AC14, STAT1,
CRKL, SBF2, CEP95, ENSG00000223797, ALPK2-AS1, SLC67A1, ABHD5, DGCR8, EEF1GP7, TMEM218, RPL7AP70, REPIN1, WRAP53, FLRT3, SNX10-AS1, CCT6B, OTUD7B, AC004471.2, DPCD, ENSG00000272921, AC016027.1, SLC10A2, TTC9, LIFR, ZNF223,
ENSG00000258658, EEF1E1, GRPEL1, FLOT1, ENSG00000259557, AC008738.5, TRNP1, AL137027.1, BAZ2B, MKNK1, PRMT3, LRP12, DENND5B, STAP2, RNU6-107P, HDHD5, ZZEF1, GEMIN7, ZNF219, TOMM40, LMO7-AS1, ENSG00000229723, UST, MKRN2OS, ZMPSTE24,
PPP1R21, AC011445.2, CCZ1B, ENSG00000254010, ZNF845, RPS9, MAST3, EPHB6, GARS1, PTPN18, PAQR7, TVP23A, MLEC, MRPL45, BCL2L2, HES1, RHOH, DLEU2, ZNF236, KANSL1-AS1, SIRT6, CCL2, LRCH4, ENSG00000215452, EPS15,
REEP2, ZNF383, NFYA, EXOSC1, LINC01549, ENSG00000237831, TMEM68, TFE3, SLC9A8, NDUFAF2, BPIFC, DCP1B, DISC1, C1QTNF1, MPP2, DAG1, RN7SL111P, JAML, ENSG00000144785, CRCT1, CABYR, SCFD2, SBNO2, CNNM3, MORN2,
TBC1D2, UVRAG, CNTD1, CERS1, MDM2, ENSG00000276302, RWDD1, ANAPC13, TNFAIP8, ENSG00000253172, CGB5, ATP5PF, PSMD4, GCC2, DCAF11, INO80, ENSG00000279673, NEMP2, KRT5, DDX49, RPL31P28, TMEM101, AC087620.1, ENSG00000258168, SYT4,
AP000265.1, GGA3, NCK1, SEC62, LAMC1, CTBP2, COLEC11, THAP2, GPRC5A, SCARNA16, AGPS, PPM1M, CCNDBP1, MOV10, WBP2, IFI27, GNL2, PRTFDC1, SOCS5, SPDYA, ATP7A, TACSTD2, SPATA24, ZNF518A, FHOD1,
HIP1, RPH3AL, MPI, CARHSP1, SSR3, AP000640.1, HEMK2, TMBIM4, LDLRAD2, MIR4449, AC090970.2, ACACB, PON3, SNAPC3, ENSG00000267582, PRAME, KCNH1, PGD, KRT16, CRELD2, ENSG00000140650, CACNG5, GON4L, RSAD1, ADGRF4,
MYLK, CALM1, CENPA, AL136985.2, TMBIM6, HIP1R, ENSG00000280367, RGS9, AJ003147.2, SCNN1A, CRISPLD2, RUSC2, HOXC9, DUSP7, ENSG00000235129, RNY4, WBP11, CFAP69, APOO, AIMP1, GCDH, SAMD5, FCER2, LINC02323, MED16,
DDX39A, ASTL, GLI4, SLC41A3, RNF216, CACNB3, APBA3, AL031280.1, LY96, ATP6V0A2, OGG1, HDAC4-AS1, VILL, GCHFR, FBXO25, M6PR, SRCAP-AS1, NDUFC1, PRDM8, RNVU1-31, ENSG00000275674, CRYBG1, RNA5SP159, MTND1P15, SMAD2,
AKR1D1, BTF3L4, SEMA3A, ENSG00000253695, TTLL1, TTC9C, STARD10, ELMO2, ESX1, ENSG00000273472, LAT, CDS2, NEUROG2-AS1, TMEM106B, DYNLL1, RPS14, NFKB1, MIDN, ENSG00000226098, INSYN2B, RNF223, ENSG00000275294, ZNF623, MIR4645, REEP5,
FMO4, PTK7, LCE3D, FAR1, LRIG1, SPATA20, EXTL3, RAN, TTLL12, SNX27, PLPP7, ENSG00000273154, PLA2G4E, JPH2, LAMA5, ENSG00000260031, C6orf62, PDE2A-AS1, ENSG00000224415, AL137009.1, ALDH6A1, AC110792.3, MASTL, HIST1H3C, TSHZ2,
COMTD1, ENSG00000237074, ENSG00000261759, MDFIC, CITED4, SREBF1, NDUFA9, PDXDC1, BEGAIN, ENSG00000282827, INTS4, ZNRD2, GABBR1, TREX2, CTAGE1, NKX1-2, ICAM4-AS1, BBOX1, CES2, RHOA, ENSG00000232788, LOC124901582, ZNF737, CDC34, AC022098.2,
SARAF, ITGA2-AS1, GPR108, RN7SL413P, ENSG00000235237, RAD51AP2, CNRIP1, AC005379.1, CSTF1, ARL6IP6, KRTAP2-4, AC136475.9, C2orf76, CHN1, DPH5, MYO1A, RFFL, VTA1, CBX1, AC114956.1, FOXRED1, IL17B, METTL15, DNAI4, LINC01978,
GASK1B, MORF4L1, NACA4P, TLCD1, ENSG00000230515, TSC1, SCARB2, AC009630.2, SLC35B1, MAPRE3, PRRX1, IL27RA, AUP1, ARPC4-TTLL3, PCED1B, ASPHD2, TOMM7, UMODL1, SERHL, DNAJC7, ENSG00000233058, RHOT2, OR10AA1P, CYP20A1, TLCD3A,
IFT20, PES1, GSK3A, RNU5A-8P, ELF2, GSX1, PIP5KL1, TECR, KLC2, TMOD2, AC015849.2, ARMC12, ENSG00000184220, ENSG00000269939, RBSN, HSD17B7, SLC38A4-AS1, RPN2, RPS10-NUDT3, LCE6A, ENSG00000259418, CYB5R3, KIF21A, BDH1, PGF,
STPG1, NCAPG, CIDECP1, ENSG00000237923, GTF2IRD1P1, COA7, AP001160.2, ACP1, BMI1, CABLES1, ZNF268, R3HCC1L, LRRC36, LINC00974, RNU6-1004P, ENSG00000278334, BOD1L1, CFAP144, ENSG00000279489, LINC02552, RBM38, GAR1-DT, SYNJ1, NENFP3, ICMT,
TSPAN17, PPY, NDUFS5, RHEB, DNAH11, ENSG00000282988, TNRC6B, AC018521.7, RLF, VPS41, AC005944.1, HSPA5, AL139035.1, ANKFY1, AP3S2, GPSM2, RBPJ, TRIT1, PANK1, IGF2BP3, CST9, AC007249.1, ZNF75A, CARD19, AL445471.2,
CHRAC1, USP7, CDC42SE1, C8orf48, LOC105370645, PTPRU, LRP3, SETD1A, POU2AF1, SFTPC, LINC02299, AL513211.1, ORAI3, SLC15A2, PAPPA-AS1, AP005202.1, BOLA3, VMAC, PITPNM2, SNRPA1-DT, MIRLET7G, PCCA, CD8A, CCZ1P1, BCL2,
NFE2L3, EIF4G1, GTF2H4, PRMT7, AC104653.2, ERP29, MPP3, ZDHHC4, AC093732.1, TESPA1, PNPLA6, ELAPOR2, SCAND3-AS1, CAD, ENSG00000214106, CACNA1A, AL589935.1, USB1, ITPR1, ELOC, GPATCH3, TRAM2-AS1, ENSG00000236307, RPP21, MT-TH,
PATL2, HSPB8-AS1, ENSG00000250159, FKBP11, NYAP1, AP000879.2, SACS, SPECC1, RRAS2, DNAJB6P5, H4C2, DNAAF1, HSD17B2, AGAP2, SNF8, ENSG00000262001, B4GALNT1, ENSG00000253669, SLC7A7, ZNF880, RBM17, KRT222, AP001372.1, AC073842.2, MGC12916,
SIPA1L3, CMTR1, DCAF16, AC092119.2, TP53BP2, MOCS1, ARL6, FAM174B, AL133342.1, CREBZF, KLHL27, ITGB3BP, RPUSD4, SLCO3A1, KBTBD6-DT, ENSG00000246898, FAM120A, FABP3, RAB11A, ZNRF2, GHRHR, AATBC, TPP2, AC010761.6, SNHG7,
REXO4, LOC100996437, STK38L, ENSG00000269921, VAMP1, LOC124904695, ENSG00000250910, CHCHD2P1, NCS1, MIER1, ENSG00000224157, CTR9, UTP4, CCT6A, STK16, ZFPL1, ZNF829, ENSG00000266950, SEMA4B, YKT6, HDHD5-AS1, NSUN4, AL590609.3, AC024361.3, GPC5,
DDX47, KRTAP4-8, PIGA, PRKAA1, RPS18, CHD9NB, IQCN, FAR2, TENT5B, H2AZ2, OTUD3, XYLT1, FNTA, MRTFA, TTC14, EMB, HIBADH, ENSG00000196826, HOXD8, TAF4, FGF1, AC010271.2, NUP62, PKD1, ENSG00000188365,
ILF3, ENSG00000276718, PSMD13, FRG1-DT, NR4A3, MAPK1, ATAD2, PPARG, COPS5, PTGS1, PCNX2, TRMT61B, ZNF582-DT, LRP6, CA10, KIF12, GLYATL1-AS1, ARHGEF33, PLCB4, ANKRD18B, MIR759, CCDC87, TNR, MIR3120, SNORA63,
RBM12B, MIR4489, CYP39A1, TYRO3, CD36, HIGD1AP13, RASEF, UMPS, OSTC, NADK, AP1M1, MALSU1, PTRHD1, UBAP1, LOC124902453, ENSG00000151067, FBXO22, RNU7-74P, PVT1, GSTA6P, LINC02026, SRSF1, SAMD4B, HOXB9, OPA1,
SHLD3, ADCY3, MKRN2, AC139530.1, MELTF, TCFL5, THUMPD2, HMOX2, NT5C2, BATF, METAP2, PSMA3, CD46, ARL16, LOC400622, NTF4, FAM86FP, SMIM14-DT, UGDH, UBR7, ENSG00000268614, LRP8, METTL2A, QTRT2, SUPT5H,
WDR26, ACSL3, PASK, ZNF561, SLC2A9-AS1, RHPN1-AS1, ENSG00000251011, RRM2, GALM, TRIM33, FXN, ANAPC2, ENSG00000203414, AP003774.1, NSD2, DYRK3, UBE2I, TPRKB, DPP7, CCDC146, TRIM16, TP53, ZNF569, UGGT2, HOXC-AS2,
RCHY1, AC100793.2, LINC02610, MTMR12, C19orf48P, KPTN, MAP4K5, IRAK4, UBE4A, ANXA8L1, C2orf92, ZNF850, FBXO9, STRN3, NT5DC2, CSF2, PLD3, SUGT1P1, ZNF775, CDH8, KDM4C, LHFPL4, ANLN, ROR1-AS1, ENSG00000280062,
ABTB3, ENSG00000214347, SLC25A27, ENSG00000263884, TBX20, KCNJ5-AS1, TRMT112, GLIDR, CDH4, CRYBB1, ANXA7, FRMD4A, PLPP6, RIIAD1, STX19, ARV1, ENSG00000215237, AC073326.1, KCTD11, RPL26, ENSG00000228242, RND1, GYG1, P2RY13, AC068196.1,
GRIA1, CTNNBL1, IL22RA1, ATPAF1, LZTFL1, GRAMD1B, ENSG00000227014, ASPHD1, GRB14, NUAK1, SSPOP, RRAGC, DNAH9, ENSG00000251298, TMEM115, AP1M2, RNASEK, SBK1, PICALM, MIR4286, LINC02710, SPINK5, GRWD1, KIF2C, TBK1,
ENSG00000265428, MSI2, HPN-AS1, AC147651.3, ZNF346, ZNF773, EFHD1, AC068418.1, SNORA70G, CCDC142, FER, ECE2, CPM, ENSG00000281126, SYNE1, IFNAR1, NONO, EIF2AK4, RNU6-1298P, ENSG00000260706, ENSG00000232212, INTS8, FRRS1, TMEM35B, TGIF1,
PKD2L2, TPGS2, AL161640.1, CNOT12, DIS3, NPAT, DELE1, DRC10, SKP1, GSTM2, TDRD7, FAM13C, ENSG00000171570, ZNF222, TLNRD1, SGPP2, HEY2-AS1, FAM133A, ZNF718, GALNT15, MRPL58, ENSG00000270228, INPP1, PFDN1, LRP5,
ENSG00000259088, PPP1R16A, SZRD1, PRMT5, RILP, PRKAG2, ODAD4, HDAC4, ENSG00000244619, ACTN1, CERS6-AS1, LOC101929698, TMPRSS4, SCARNA17, GRM4, GPAT3, TPRG1L, MIF, LUCAT1, TMEM185B, SLC20A1, ENSG00000264772, AC010883.1, SRSF7, H2AC11,
SH3TC1, GPBP1L1, ENSG00000266929, SLC15A3, SNORA57, IQANK1, CASP10, BSG, ALDH1A1, TMEM214, MRPL28, CCT8, SLC16A12, IDI2-AS1, GBGT1, SIRT2, ENSG00000258384, TMEM182, GATAD2B, POLR1HASP, RALA, PRICKLE2, LCMT1, ZNF564, SUGT1-DT,
ENSG00000260281, ENSG00000275406, PRIM1, PARK7, CLSTN2, ZNF354C, PDZD9, COPS7A, COL23A1, HPS4, HSD17B7P2, SAP30BP-AS1, AL023803.3, TSR2, GLB1, SMPD3, VGLL4, MAB21L4, MAZ, ENSG00000228027, ENO1-AS1, GAL3ST1, ENSG00000272969, ZNF141, ZNF579,
GRK3, MTOR, MRPL10, APMAP, DACH1, RGS4, CHGA, SRP14-DT, PYGM, POU3F1, MOB4, AMPD2, SUOX, ZNF821, AC008655.1, ZNF865, ADAM8, RNU11, RPS2P32, SORT1, MYO15A, PPP6R1, ENO1, MORN1, ZNF827,
AC090617.2, QPCTL, ZBBX, FSCN1, PYCR1, GCFC2, LINC02209, FBXW2, AC009305.1, RN7SL454P, FAM225A, SEMA4A, DHCR7-DT, UBE2Q2P13, MPIG6B, ZBTB11, CPNE8, DRC4, MYORG, ABCA5, AC016586.1, ENSG00000229947, MPDZ, SEMA3D, ENSG00000273596,
RNU6-777P, ENSG00000232202, LAPTM4B, CROCCP3, UGT1A7, EHBP1, NR3C1, ENSG00000279329, DENND6A-DT, CADPS, LILRA1, SMIM20, BLACE, SH2D7, KLHL41, PI4KB, ENSG00000271855, KLHL22, PIGK, ENSG00000283156, TMEM14B, ZNF408, PTGES2, AC018558.2, CLTC,
SDC1, LTN1, PANK4, CCNC, ENSG00000272476, CAND2, ENSG00000229585, ZNF350, RN7SL431P, CYFIP2, AC069234.5, MIR4300HG, RCOR2, ATP6V0CP3, SNORD38A, CEP164, CRTC3, DDIT3, FKBP1A, NDUFB10, TSPAN9, FLJ42393, NUP50, SIPA1, ZNF688,
ENSG00000278865, UBE2D3, SEC61B, ENSG00000279140, ENSG00000271002, FAAP20, MMP11, SNAPC5, SLC38A10, PDK2, NCEH1, SUSD1, RPS26, ENSG00000248275, PROSER1, FOXO4, CYBC1, CXCL12, UCHL1-DT, ZFP62, SIRT7, ZKSCAN1, RIMS2, RNU1-8P, ENSG00000111850,
LEF1, LTA4H, RAB1A, ENSG00000279663, SPHK2, NAE1, RICTOR, AC092687.2, CAMK2A, LY6K, ENSG00000233723, ZNF474-AS1, PPP1R37, AC118553.1, LCN8, ENSG00000268266, IER3IP1, ENSG00000227543, HACE1, ZNF30, GUK1, ENSG00000241947, AC011369.1, CTTNBP2, PXMP4,
LILRB3, ADISSP, EHD1, AL449423.1, LRRC2-AS1, SRD5A3, ENSG00000228288, ELP1, PSPC1, TRMT11, ENSG00000280987, ENSG00000269547, MAP4K1, ACP5, APOC3, GPR37L1, CACHD1, LINC03100, PTPRA, RAI1, EIF3D, MGAT5B, ENSG00000263307, LUC7L3, MSH6,
TCTN3, AC131235.3, MSANTD3, MRTFB, CHEK2, ENSG00000275834, TIMM10, DPY19L1, RPS29P20, CAB39, PCGEM1, MAPK4, ENSG00000268564, FMN2, SLC29A1, SNORD45C, CHN2, ATG5, SH3BP2, CSTA, AC008687.2, ENSG00000267360, RPL23AP94, WDR45, CEP162,
COLQ, WDPCP, NALT1, ZXDC, RNA5SP441, SNORA50C, AL354919.2, SPTLC2, SCLY, MUC1, PMS2P4, DCTN3, AC099554.1, MAML3, LINC02945, NOTCH2NLA, UTP11, WDR11, LOC101929408, ZNF77, S100A2, RPS13, TMEM59, CRIM1-DT, ENSG00000103472,
IL20, TRAFD1, ATP13A4, SND1, NDUFS7, ENSG00000235371, ASPNAT, CDK6-AS1, SMAD6, YES1, SNHG12, MIR4672, MICB, RIC3, LOC100129554, CD320, AC099508.1, NRCAM, ZBTB18, RPH3A, ABHD3, RPS21P7, FGL1, FIS1, ENSG00000230138,
SLC5A1, ARHGAP4, EFCAB14, MAP4K4, NTRK1, TUBD1, DNM1, HMGB2, AC145423.3, CYTL1, SOCS7, IFT70A, EIF1AD, KANSL1L, HAPSTR1, AL356019.1, KCTD2, TAF5, ENSG00000280351, TRIM35, APBB1IP, AP001432.1, BCKDHA, VPS37A, ENSG00000266202,
ZSCAN25, MGAT1, CCDC91, PYGO2, TMEM54, ETV7, LEMD2, ABT1, MIR4276, AC051619.4, FBXW4, NEMF, MPPED2, AC121761.2, ZNRF4, CCDC85C, ASB6, HCST, DAGLA, CASC2, TMEM108, OS9, AC106028.2, Z95114.4, RHOF,
NDRG3, MPZ, ENSG00000275693, AL138831.2, ENSG00000262420, MYBPHL, GRB2, ENSG00000276089, TMEM147-AS1, ENSG00000242683, ATG13, RNF14, ELL, ZMIZ2, GIPC2, ENSG00000213131, ZNF239, NTN4, SRSF9, METTL25, MIR3649, FOXN3, ENSG00000254732, ZFHX3, PPP1R9A,
RNU6-1066P, SH3TC2-DT, PARVG, PDPK1, ENSG00000241651, AL592430.2, SLC39A10, MYO7B, PRRC1, RAVER1, SHB, AL138895.1, UQCC5, LRRC56, PI4K2A, CERS5, SNAP47, CYP24A1, GPC2, LINC01909, H3P1, RPS29, ENSG00000270761, FBXW7, REXO2,
MED27, AC009133.2, EDAR, ANAPC10, CTSB, POLR2D, AC132872.1, NAA50P2, EXOC6, GAP43, MTPN, ANKRD13C, MAP7, RAB33A, TAF5L, MIR5696, NEK6, RCCD1, PPP2R5A, MNS1, RELA, TTC6, CTSS, MT-CO1, PRRG2,
PPP1R35, LOC124900516, AL080251.1, SPNS1, CDC25C, LOC107984851, SHOC1, LZTS3, PVR, PNMA8C, UBE3C, ENSG00000266946, ENSG00000242147, STRN4, RAET1G, RPUSD3, TUBA1A, DUSP6, CSK, RNF114, PRKAB2, FAM107A, KLRG2, EIF4A1, RAB11FIP5,
PLEKHA5, ZNF256, CHAD, LRIG2, ACTR2, TMEM98, CC2D1A, HHATL, ENSG00000232104, LYN, RPS24, THOC7, SPPL2B, POPDC2, ENSG00000257767, UQCR11, AADACP1, METTL9, SERAC1, SCN8A, ERBB2, AIG1, ZNF625, EMX2OS, NACA,
MRPS28, LAMC3, SORD, EFCAB10, ENSG00000235021, ADGRB3, HNRNPH1, DPYD, TIMP1, FAM66B, ENSG00000260213, RPL15, FCGR2A, TNS4, MGMT, SKOR1, AC093620.1, TRIM29, AC087235.2, PCSK6, NAIF1, NCAN, KRT15, ZNF106, ZNF667,
MXI1, POLR3D, HR, RTL6, TENM1, AC018690.1, MEX3C, POLR1G, POGK, RPL14, SCHIP1, SARDH, ENSG00000267416, AL592431.1, TMEM154, ENSG00000224579, UBQLN2, TRAPPC13, UBOX5, ZFAND1, ENSG00000217746, C19orf47, CTDSP2, PGAP1, RHOBTB3,
EXOSC5, AKAP2, TFDP2, GEMIN6, TSPAN6, CCNB1IP1, ZNF837, ENSG00000273345, PCDH12, VNN3P, LINC00504, MARS2, ENSG00000235058, PTDSS1, NPHP3-AS1, RPL6P25, ENSG00000188223, GLS2, RN7SL68P, METTL26, MEIS2, MAP2K1, ENSG00000279193, THBS2, CCDC78,
AC114271.1, PCDH15, ENSG00000273536, LAMA4, OGFRL1, VTI1B, USP14, TPI1, DDR2, VARS1, LOC124904769, MERTK, MRPL50, ACVR2A, ARHGAP11A, DGKG, MLLT1, BEST3, NMD3, POLR2K, AL355297.2, SVOPL, ENSG00000258380, IFIT2, ARHGDIA,
SLC29A2, ZNF687, ENSG00000220831, GNS, ZNF547, PSMD3, KAT6B, NUDT21, BHLHE40, SMAD3-AS1, ANKRD50, EHD4, AF129408.1, EFNB3, LINC01852, HPCAL4, PREP, NRSN1, MSMO1, ELP3, AL157813.1, ATG9A, HNRNPA1, LINC00680, DNMT3A,
AKR1B15, CSE1L, RN7SL391P, MPHOSPH10, C1orf159, PLD4, CLMB, XK, NPHP4, DCDC2, ENSG00000255968, FAM149B1, RFPL2, PSMC1, AK9, ZBTB22, PCOLCE, AC242426.2, CFAP74, CUX2, PDLIM4, ARSJ, PDGFRL, ENSG00000270876, AC002310.4,
PEX3, GNMT, ZC2HC1A, AC104695.4, RND3, XPNPEP2, CEP97, OAZ3, RNF19A, AC003991.1, TMEM255B, ZBTB47, SOX13, MTMR14, MAPK3, CEP290, NARS2, ARMH3, CCDC28A, TYMS, CLCA2, IDNK, PET117, AL645608.1, DENND4A,
INKA1, ERC1, ENSG00000237609, DYNLT2, FRMD6-AS1, MIR4512, ENSG00000256206, MIR3665, HACL1, NLRP12, ENSG00000272104, HCG27, CWC15, ENSG00000236021, ENSG00000227398, RN7SL322P, BCL2L13, SELENOW, INPPL1, ZNF526, H3C10, DAB1, LINC00347, ABCA15P, MELK,
ENSG00000228956, FAR2-AS1, IGLV6-57, SLC35A4, RHCE, CDAN1, RFC2, BRME1, KCTD3, STXBP1, ENSG00000225760, DAZAP1, MED9, AMZ2, TAF11, TENT5C, ENSG00000248288, PIN1, TPI1P2, PSMA5, GRPEL2, PLA2G4B, ENSG00000238279, NRIP1, AANAT,
HOOK1, MRPL37, SLAMF8, MED12L, MEPCE, MYLK4, VMA12, ARID5B, ENSG00000259235, DCAF8-DT, WASF2, ENSG00000253234, KCNIP2-AS1, LOC124904546, TBPL1, PBK, ANP32E, PIK3R1, ENSG00000254929, ZNF610, JARID2, PPRC1, YIF1A, DNAH2, ZSCAN26,
ZNF585A, FKBP7, HPN, SNX24, RPL34, MTARC1, AC093010.2, ENSG00000178636, SLC2A9, ENSG00000196951, LIN52, EIF4E1B, SRP9, GABRE, TM7SF3, CD274, TCF7, MIR2278, URM1, PRKCD, TFEB, ITGB8, ENSG00000280671, ENSG00000271526, YAE1-DT,
LOC730668, RHOQ, ITPR2, UTP6, CATIP-AS1, ORMDL1, RPL19, NUS1, LINC02643, AC068389.2, POLR1H, ATP5PD, RDH10, DIAPH1, DEXI, MIS12, AMFR, ENSG00000249755, ABL2, ZNF599, TNFRSF8, GTF2E1, TPRXL, NAXE, CYP2D8P,
TLX2, PRPF18, METTL23, STX3, ADGRB1, HDAC7, WSCD2, DDR1, ALKBH2, LPCAT3, TINCR, LINC00957, ENSG00000177822, FRA10AC1, ENSG00000279524, CREM, ERI1, PMS2P3, CDH13, ACTR3B, QSOX1, YAP1-DT, ENSG00000273674, AL603839.2, HADHA,
ADSL, GGT1, CSNK1E, TMEM51-AS1, NUMA1-AS1, GLP2R, COG4, MMP15, HEMK1, ENSG00000254363, ENSG00000229204, TPM1, COMMD1, AL139286.2, MIR378A, NKD1, CFAP206, SLC66A2, BNIP1, LINC00240, DLG5, ZBTB24, SEM1, CSMD3, ZBTB17,
SH2D6, SEPSECS, TTC33, CHD1, PYURF, ZBTB21, RNA5SP531, C8orf17, GPX2, ZNF107, NEPRO-AS1, RXRA, ENSG00000265818, ADAMTS14, NEDD1, SERPINB8, MRPS14, CNPY4, AC008687.3, E2F5, AL390066.1, WDR25, IL21R, ENSG00000254973, CILP2,
PPP1R18, SLC39A11, PDP1, SNX30-DT, CRYGN, TPCN2, TRAJ37, RPL18A, GPR160, RRP15, LRRC14, KIF3B, ENSG00000267180, NR1H2, AL358933.1, AP001437.1, VGLL1, BUD23, ERP44, POMGNT1, DBF4, ETS2, IKBKB, SLC16A13, ANKRD2,
PEX16, AP001330.1, PLEC, ENSG00000255121, RAB11FIP3, CCDC88A, AC012508.1, ZEB2-AS1, EFL1, FGGY, PGGT1B, ECH1, ENSG00000269590, AC008764.2, ATXN7L2, TGFB3, FGF18, ZNF280D, TXNL1, SPATA13, MYDGF, TMEM9, SGK3, GOT2, NCOR2,
ACVR1C, MAN2B1, LINC00921, SMARCAL1, POLB, AC022098.4, ZNF747-DT, AQR, RAPGEF1, CENPU, RNF145, LINC02458, ST8SIA4, ENSG00000226419, AC068898.1, NDUFV1-DT, ENSG00000279320, GAPDH, GLDN, CNIH3, ENSG00000197536, SLC30A6, SSR1, ZNF263, SALL4,
MTX3, PDXDC2P-NPIPB14P, DAB1-AS1, RNF43, ENTREP3, ENSG00000232044, DHFR2, THBS3, SLC4A1AP, S1PR2, HINT3, DNAJC6, SNORA13, HCP5, USP13, TENT4B, CA14, CDH26, MAPKAPK5-AS1, NIPSNAP2, COL6A4P1, PRDM2, DMPK, LOC646012, PCBP1-AS1,
LINC02777, U2AF2, THG1L, TBC1D9, GAA, RCOR1, RNA5SP354, ENSG00000249996, ACE2, TPD52, TK2, TARS2, RN7SL665P, HS2ST1, EIF5A2, PANK3, MIR6863, CRTC3-AS1, ETV6, MRPS7, TDP1, ATP6AP1, DSC1, TMEM231, MYH14,
HDAC11, ENSG00000230641, ENSG00000261235, LINC03011, GFOD3P, ENSG00000231909, SOX2, RNU4-40P, ENSG00000258957, SSR4P1, CAMK2B, GADD45A, TNFSF9, LINC02159, RBBP8, APTR, LINC01775, HNF1A-AS1, NIPSNAP1, PPP1R14B-AS1, KCNE4, PABPC1L, NYAP2, MIX23, ATP5PB,
CD2AP, MDP1, OSBPL11, LOC124904917, KATNB1, ARL4A, C2CD4A, RNF185, FCSK, ATP5MC1, TBC1D10A, MGA, GAS2L3, UBA5, MICOS10-DT, NMI, ZNF354B, FLJ30679, NOA1, TOB2, ENSG00000264187, TRIM59, CEP85L, GNA11, PCID2,
SPAG5, AC234917.1, ST3GAL1, NUP93, Metazoa_SRP, LONP2, CCDC6, RTP1, ZP4, CEP135, ENSG00000179038, TOR1AIP2, STXBP3, NCAM1, ABCC5-AS1, ARNT2, PRCP, LINC02048, ENSG00000263963, DACT3-AS1, CYCS, ANKRD34A, AL137127.1, SEPHS1P6, ENSG00000255672,
AKNAD1, BCL2L14, RAB33B, MYSM1, ENSG00000253266, ETS1, IL2RB, CFAP54, MRPL12, TOX4, PYGL, FAM193B, MTHFD2P7, DNASE1, COG2, ENSG00000245768, KLHL5, ATG16L2, LINC01637, GPATCH11, ROSSALIND, NR4A1, FLRT2-AS1, ZNF84-DT, MCM7,
LOC124903037, C10orf53, RPS25, GRK2, SLC37A1, DAZAP2, TANK, ALDH1A2, RNU5E-6P, EP300-AS1, PCYT1A, AC027796.1, NDUFB9, CDIPTOSP, ENSG00000178082, ENSG00000255966, CD276, DUSP4, RNU4-55P, ENSG00000205622, AHI1, PSMD14, AL355306.2, NAA80, ENSG00000234477,
ENSG00000237854, BTK, LOC101929609, SLC38A11, PAOX, AC099524.1, STK10, PROX1, RFX3, MCCC1, USP12, AL080317.1, RN7SL382P, ZNF674, PDZRN3, NRG3, NDUFS2, SHISA5, NLRP2, PAICS, TRAPPC2B, DDHD2, AC011500.3, ENSG00000237137, B4GAT1-DT,
ENSG00000260450, NOLC1, RN7SL30P, PSMB9, ANKRD36BP2, IRF9, AC055811.1, ALCAM, ATP6V1E1, ENSG00000276386, DOHH, NEDD4L, RPS20P28, MIR7-3, LOC101927822, ENSG00000283228, ADCY4, MTHFD1L, ENSG00000213228, MRPL53P1, ELOVL5, CYTH4, ANKRD31, IGFBP3, ENSG00000229324,
RNA5SP184, SAMD4A, PRKCH, ZNF540, UBE2R2, AC092265.1, CORO1C, MGC16275, CYB561D2, PSMG3-AS1, KMT2B, DCTN2, RACGAP1, DUSP22, ACCS, RPS10P5, LCEP1, DEDD2, MOSMO, SPIN1, DCAF10, ANKHD1, ZNF480, AC145207.7, RNY1,
RBM42, AC092279.1, GAR1, ENSG00000257820, RNFT1-DT, ANKRD13D, PMAIP1, HOXA6, LINC02950, MRS2, IL5, TOM1L1, UQCRC2, ANKRD33BP1, OVOL2, ENSG00000271063, ESYT3, ENSG00000263293, LINC02213, LINC03051, SPATA6L, FBXO28, RIMS3, DEPDC5, ENSG00000230165,
CIAO2B, ANPEP, PPIL3, LINC01098, RNU6ATAC11P, AP001269.4, LINC01410, SPRR2D, TECPR2, KCNIP1-OT1, CCDC137, TMEM121B, ADCY1, SLCO2B1, GRK4, TFDP1, ZDHHC16, PDZD8, ENSG00000255330, IFIT3, GGH, LUZP1, FNDC5, RNU6-1306P, RAB21,
SPATS2L, RPRD1A, IP6K1, HELZ2, TSR3, SRSF3, BORCS7, MTURN, NRIP2, CBFA2T2, ENSG00000220412, CNN2, PLAGL2, CAGE1, COXFA4L3, KCNH6, TAFA2, TFAP2C, PDE4D, CYP2AB1P, VPS9D1, TLX3, KRT80, SPATA1, HAL,
ENSG00000144455, IMPA2, METRN, KBTBD6, PLEKHO1, BTD, SLC17A5, FOXG1, ENSG00000204055, SH3PXD2A-AS1, CIRBP, ENSG00000263212, ENSG00000240216, ENSG00000268870, LOC124901990, MYH9, ENSG00000272772, RNF32, MZB1, PALM2, B4GALT7, LINC02800, GMFB, RNF175, AC093512.1,
CNR2, LOC105370947, UNC13B, ACVR1, C1orf216, SLC25A11, GOLT1A, LINC02739, TNFRSF17, HAT1, MT-TW, RIN1, TG, RASGRP2, RBBP8NL, SOX12, ZMYM1, AC020658.3, LOC105377672, AP4M1, CBR3, SOCS3, LOC101929413, ZFP90, ENSG00000231728,
LIPG, GTF3C5, DRC11, ZSCAN5A-AS1, AC026583.1, ENSG00000279635, ENSG00000278998, ITPRIP, EFNA3, HMGN5, RRP1B, SPRR1B, PACRGL, KIF15, YOD1, KBTBD2, NIP7, EPB41L2, RASGRF1, DYNC2I1, ZDHHC22, BLM, ANKRD1, RECQL5, AL356309.2,
TREX1, ENSG00000281769, SNHG28, CRY2, DET1, ENSG00000280040, NBEAL2, MIR4281, LOC283299, ENSG00000226435, COXFA4, SDE2, TIGIT, ZNF638, GPATCH2L, ENSG00000266561, ZNF473, SULT1A1, TRIM41, IFT88, DNAJC19, ENSG00000254799, EPB41L5, BLOC1S5, ENSG00000214121,
PROSER2-AS1, ARHGEF5, KRTAP5-14P, LIPT1, AP001160.3, LOC105374308, SLC25A13, BPIFA4P, NR2F1, SHARPIN, AKAP17A, IRF2BPL, PKIB, HYLS1, ENSG00000250966, FEZ2, C12orf42, AP001178.1, RAB3IP, CASZ1, ARNT, RNU6-1327P, CRYGC, CDC123, ADNP2,
CDK5, IL17RC, MCAT, MPP7, AC073283.2, ETFDH, ENSG00000279121, CLNK, ENSG00000237453, ENSG00000203709, OPA3, POLM, KLC3, CCDC25, SH3TC2, MOB3A, AC074286.1, TRABD, NAPG, LEPROTL1, ENSG00000249669, ENSG00000254027, TARBP1, ENSG00000264920, LIN7B,
TMEM260, SNRPB, HSPA4L, ZNF205, ENSG00000196295, SEPTIN10, ENSG00000276496, HOXD10, THADA, AL451085.1, TMPRSS11E, RPL39, KREMEN1, LOC101929536, POM121C, MYCL, BCL7C, LOC101927769, AC106052.1, SLC6A2, ADRA1A, MAVS, UBIAD1, HMGXB3, SRGAP1,
KHDRBS3, AP3D1, SLIT3, LOC124900561, ZNF12, ENSG00000262008, TDRD3, RN7SL659P, DGAT1, ATF7IP, TKT, ARHGEF15, TMBIM1, RPS27AP18, B3GNT3, ENSG00000260342, BTBD10, AL031985.3, PRC1, C3orf62, LOC100419928, HCG25, TMX3, AC008522.1, MIR5091,
ENSG00000279476, GZMA, ARF1, MBNL1, ENSG00000261002, PRICKLE4, AL133410.1, AC009163.7, CRYBG3, ENSG00000182257, C14orf39, AC012507.3, TRIP10, PDZD2, ZFYVE16, DYM, SLC30A9, FGF14-IT1, DXO, HSF4, IFI16, ULBP1, ENSG00000260565, MIR3185, ENSG00000220804,
NSMCE3, TEX22, KLHDC8B, AC068724.1, PCDHAC2, KCTD13, PPP1R13L, KMO, DDX55, ENSG00000283430, COPG1, DGKB, CPA1, SUGCT, AMPD3, DCAF13, EOGT, PRM2, NRG2, ZNF597, SS18L2, WNK1, WASL, SNCB, AKAP7,
PELP1, PEX11B, AL683887.1, POLR1B, LINC01091, TPR, SEC24D, POU2F2, FTX, NPDC1, AC078850.2, RRM1, CASP1, AL034428.1, LMNTD1, GBX2, SNRPA1, PPIH, ADAMTS15, DSTN, MCUB, HIVEP3, TGFBI, NORAD, DCDC1,
TDRKH, TENM2, NEK1, ENSG00000259641, OLIG1, WDR62, AC100791.1, ANKRD27, PPP1R15B, ACTL6A, HERC4, MARF1, UCP2, MLF1-DT, TET2, CDK5RAP3, THAP5, AC008543.5, AC104187.1, INO80B, EGLN3, ENSG00000269680, DNLZ, TBL3, INO80D,
LINC02614, MRPS16, ZNF800, ABHD6, TRIM56, ELN, FAF1, MSLNL, RPA1, ENSG00000164393, DNM3, SLC39A3, ARSD-AS1, ENSG00000269054, NOP56, OSGEPL1, AL022315.1, ENSG00000228839, SLC9A1, BCR, VIPR1, ZSCAN12, LOC112267969, SACK1A, MRPS23,
SESN3, ENSG00000177337, GHRH, AC012307.1, AC018521.3, RAB33B-AS1, SYTL2, LMNB1, RPL5P28, ID1, GALNT11, ARPP19, SPG11, PKNOX1, ENSG00000279988, ZNF438, PRKD3, RITA1, GTPBP8, ENSG00000283580, MOB3B, LINC01300, GOSR2, TOX-DT, PHACTR1,
MSTO1, BLZF1, OAS3, ATL1, SRRT, MIR320A, FGD6, MIR3181, TRPC1, LOC107986951, PAN3, SECISBP2, VRK3, FKBP3, ENSG00000253590, PELI1, EDA, SYNPR, NSMCE4A, AC027237.4, MIR155HG, PFN4, GMDS, GFAP, PROCR,
SLC11A2, STUM, MEMO1, ADORA1, KAT8, TRIOBP, AP001025.1, LATS2, DUSP16, STAM2, TXN, ENSG00000283304, ENSG00000239828, FIG4, FAM110B, CENPI, TMEM53, ETFBKMT, AP1G2, RPSA, MIA2-AS1, DEFB124, RPS6P8, ENSG00000235522, AC022915.3,
MYPOP, DENND3, KDM4A, PELO, H2BC3, AC012291.2, GPR157, NDUFA3, DHRS1, AL157904.1, ZNF507, ENSG00000251108, CLPX, AL359706.1, SLC2A4RG, TMEM192, HADH, ENSG00000215440, GAB2, FRYL, MSANTD2-AS1, SLC7A6, STARD6, TATDN1, FZD8,
GIN1, CAPN8, ESR2, YWHAQ, NR2C1, FBXO16, GNE, PRSS27, AL358790.1, RPS16, SNX31, ARMC2, SNCA, TIMM9, TAPT1, COL4A6, MAJIN, PPM1J, PATZ1, ZNF214, FAM32A, HLA-E, SNRNP35, SNUPN, RBM26-AS1,
TRPM6, CFAP43, SLC26A11, CLNS1A, ABCA13, UQCC6, ENSG00000230051, IGSF9B, PROC, LRRC4C, AP1S2, FHIP2A, ZNF254, NFIC, FBLN2, LPP-AS2, NAPA, MFGE8, LIG1, MICU3, CKMT2-AS1, FZD6, RCOR3, MIR4531, FXYD3,
LINC02532, CIROZ, MAPK6-DT, NACC1, NDRG2, LINC02372, HTR5A, HNRNPF, ENSG00000275146, FERMT2, ASTILCS, AC124276.1, CACNA1D, SCO1, CD79A, ST7-OT4, FPGT, XRCC5, RBL2, MON2, TMEM229B, PCSK9, LOC124904048, COX6A2, AC118658.1,
METTL2B, RING1, BX284668.6, HARS1, MAPK6, ARGLU1, SPACA9, WDR1, LOC105372725, SKA3, B3GALNT1, NDUFA11, VTRNA1-1, MACC1, SSBP4, OSER1, KCND1, CIBAR1, TMEM92-AS1, RAB28, LOC124900329, SQOR, DNHD1, LOC105378305, GNG12-AS1,
CC2D2A, CHSY1, TTC39A, AMZ1, RRS1, PMVK, TRIQK, GRK3-AS1, EHD2, ARFIP1, LINC00574, GBA1, ATP8B3, MYL12B, IL15, ENSG00000256148, BCAP29, ZNF740, ENSG00000250424, NCKIPSD, ENSG00000232046, GNRHR2, ANXA1, SAMM50, CEBPA,
MAN2A2, TLE3, DLC1, SMC4, EPHA4, ENSG00000235497, RAD50, ATAD2B, EMBP1, SDHAP4, RN7SL743P, OSER1-DT, SMG7-AS1, OGFOD3, ENSG00000259205, ABCA12, POMGNT2, PIAS2, ENSG00000204060, MCTP2, MTMR2, CD70, MIR4674, STK25, WDR24,
U47924.2, LOC105374171, CCNH, CFAP418-AS1, MAPKAPK5, RTF2, BBS1, FN3K, IGDCC4, BCL9L, RPL5P14, TP63, ABCA7, MUS81, ASIC3, NIT2, ENSG00000223804, GOLGA3, USP22, MIR6782, TUBE1, TYSND1, TGDS, ZNF414, TLCD3B,
KLF7, PADI4, ZNF395, FAM110C, PHYHD1, GIPC1, SUCLG1, WSCD1, PPAN-P2RY11, MRPL33, BCKDK, LOC124904634, BMF, TGFB2, BCAT2, AC095057.2, IRGQ, ADHFE1, IGFL4, CHFR, RAB30, ITGB2, SDK1, TOB1-AS1, FCGRT
